Disease: orofaciodigital syndrome XVII
Species: Homo sapiens
Database: Rat Genome Database disease ontology annotations
Description: An orofaciodigital syndrome that has material basis in homozygous mutation in the INTU gene on chromosome 4q28.
Identifier: DOID:0080289
Synonyms: OFD17; OFDS XVII; oral-facial-digital syndrome, type XVII; OROFACIODIGITAL SYNDROME 17
Parent terms: is a autosomal recessive disease; is a orofaciodigital syndrome
Evidence codes: IAGP association of genotype and phenotype

Genes annotated directly (1):
- INTU (inturned planar cell polarity protein): IAGP from OMIM; IAGP from ClinVar PMID:25741868; IAGP from ClinVar PMID:28492532
